# positive regulation of T cell costimulation

Organism: Mus musculus
Source: Gene Ontology annotations
Aspect: biological process
Evidence codes: IDA direct assay; IGI genetic interaction; IMP mutant phenotype

Any process that activates or increases the frequency, rate or extent of T cell costimulation.

Genes annotated directly (4):
- Ccr7 (C-C motif chemokine receptor 7): involved in, IMP PMID:15845453
- Ephb4 (Eph receptor B4): acts upstream of or within, IGI with Ephb6 PMID:15599401
- Ephb6 (Eph receptor B6): acts upstream of or within, IGI with Ephb4 PMID:15599401
- Tnfsf4 (tumor necrosis factor (ligand) superfamily, member 4): involved in, IDA PMID:20639485

Identifier: GO:2000525
Synonyms: positive regulation of T cell co-stimulation; positive regulation of T lymphocyte costimulation; positive regulation of T-cell co-stimulation; positive regulation of T-cell costimulation; positive regulation of T-lymphocyte costimulation
Parent terms: is a positive regulation of T cell activation; is a regulation of T cell costimulation
Regulates: positively regulates T cell costimulation
Child terms with annotated genes: positive regulation of CD4-positive, alpha-beta T cell costimulation (1)
